Phenotype: increased apoptosis in embryo
Species: Xenopus tropicalis
Database: Xenbase phenotype annotations
Description: An increased occurrence of apoptotic process in embryo.
Identifier: XPO:0133609

Genes whose perturbation gives this phenotype (1):
- heatr5b (HEAT repeat containing 5B): morpholino injection PMID:17112317
